HP_PARTIAL_ABSENCE_OF_SPECIFIC_ANTIBODY_RESPONSE_TO_UNCONJUGATED_PNEUMOCOCCUS_POLYSACCHARIDE
Homo sapiens, MSigDB 2026.2.Hs, Human Phenotype Ontology

Partial absence of specific antibody response to unconjugated pneumococcus polysaccharide. A reduced ability to synthesize postvaccination antibodies against a pneumococcus antigen, as measured by antibody titer determination following vaccination. []

Exact source: HP:0410301

Members (8):
TNFRSF13C, CD19, RNF31, TNFRSF13B, PTCRA, CR2, ICOS, SASH3
